Organism: Homo sapiens
Source: Human Phenotype Ontology gene annotations

Genes with this phenotype in their diseases (2):
- FLNA (filamin A): otopalatodigital syndrome type 2 (OMIM:304120, 1/1)
- SMAD3 (SMAD family member 3): Aneurysm-osteoarthritis syndrome (ORPHA:284984, very frequent); aneurysm-osteoarthritis syndrome (OMIM:613795, 8/42)

Phenotype: Dilatation of the sinus of Valsalva
Abnormal outpouching or sac-like dilatation of one of the anatomic dilations of the ascending aorta, which occurs just above the aortic valve.
Identifier: HP:0011645
Synonyms: Aortic sinus aneurysm
Parent terms: is a Ascending tubular aorta aneurysm
